C-33-A
Homo sapiens, Harmonizome dataset Sanger Dependency Map Cancer Cell Line Proteomics

cell line derived from Cervical Carcinoma Tumour (Cell Model Passports, SIDM00889)

Link: https://cellmodelpassports.sanger.ac.uk/passports/SIDM00889
Set type: cell line
Association: gene-cell line associations by differential expression of genes across cell lines
Measurement: protein expression by mass spectrometry

Higher abundance (99):
- SRSF9 (serine and arginine rich splicing factor 9)
- NUP133 (nucleoporin 133)
- NUP37 (nucleoporin 37)
- NUP93 (nucleoporin 93)
- RSL1D1 (ribosomal L1 domain containing 1)
- SEH1L (SEH1 like nucleoporin)
- RRP15 (ribosomal RNA processing 15 homolog)
- HNRNPC (heterogeneous nuclear ribonucleoprotein C)
- CCDC59 (coiled-coil domain containing 59)
- BIRC5 (baculoviral IAP repeat containing 5)
- RNF2 (ring finger protein 2)
- RPS19BP1 (ribosomal protein S19 binding protein 1)
- NOL10 (nucleolar protein 10)
- MFAP1 (microfibril associated protein 1)
- YME1L1 (YME1 like 1 ATPase)
- HNRNPM (heterogeneous nuclear ribonucleoprotein M)
- BAZ1B (bromodomain adjacent to zinc finger domain 1B)
- EXOSC8 (exosome component 8)
- COG2 (component of oligomeric golgi complex 2)
- PNN (pinin, desmosome associated protein)
- RANGAP1 (Ran GTPase activating protein 1)
- AATF (apoptosis antagonizing transcription factor)
- NUP188 (nucleoporin 188)
- MATR3 (matrin 3)
- NXF1 (nuclear RNA export factor 1)
- NUP35 (nucleoporin 35)
- NIP7 (nucleolar pre-rRNA processing protein NIP7)
- EXOSC4 (exosome component 4)
- SNW1 (SNW domain containing 1)
- DNTTIP2 (deoxynucleotidyltransferase terminal interacting protein 2)
- POLR1E (RNA polymerase I subunit E)
- MAK16 (MAK16 homolog)
- EXOSC7 (exosome component 7)
- HOXD3 (homeobox D3)
- NUP54 (nucleoporin 54)
- RIF1 (replication timing regulatory factor 1)
- RBM14 (RNA binding motif protein 14)
- TBL3 (transducin beta like 3)
- TBC1D13 (TBC1 domain family member 13)
- RANBP2 (RAN binding protein 2)
- UTP14A (UTP14A small subunit processome component)
- HNRNPA2B1 (heterogeneous nuclear ribonucleoprotein A2/B1)
- SLTM (SAFB like transcription modulator)
- BUD31 (BUD31 spliceosome associated protein)
- SAP18 (Sin3A associated protein 18)
- HNRNPU (heterogeneous nuclear ribonucleoprotein U)
- RBM19 (RNA binding motif protein 19)
- RBM6 (RNA binding motif protein 6)
- WDR36 (WD repeat domain 36)
- NHP2 (NHP2 ribonucleoprotein)
- RCC1 (regulator of chromosome condensation 1)
- NOC3L (NOC3 like DNA replication regulator)
- RPS19P3 (ribosomal protein S19 pseudogene 3)
- NUP214 (nucleoporin 214)
- IK (IK cytokine)
- SRSF10 (serine and arginine rich splicing factor 10)
- AHCTF1 (AT-hook containing transcription factor 1)
- ANKS6 (ankyrin repeat and sterile alpha motif domain containing 6)
- FBL (fibrillarin rRNA 2'-O-methyltransferase)
- LOC646626
- PTBP1 (polypyrimidine tract binding protein 1)
- LYAR (Ly1 antibody reactive)
- HNRNPDL (heterogeneous nuclear ribonucleoprotein D like)
- HMCES (5-hydroxymethylcytosine binding, ES cell specific)
- EXOSC6 (exosome component 6)
- POLR2L (RNA polymerase II, I and III subunit L)
- NUP98 (nucleoporin 98 and 96 precursor)
- PWP1 (PWP1 homolog, endonuclein)
- PPHLN1 (periphilin 1)
- HNRNPA1 (heterogeneous nuclear ribonucleoprotein A1)
- HNRNPA0 (heterogeneous nuclear ribonucleoprotein A0)
- REXO4 (RNA exonuclease 4)
- ZNF326 (zinc finger protein 326)
- RBM28 (RNA binding motif protein 28)
- SAFB (scaffold attachment factor B)
- SAFB2 (scaffold attachment factor B2)
- NUP62 (nucleoporin 62)
- NUP107 (nucleoporin 107)
- RRP1B (ribosomal RNA processing 1B)
- ESF1 (ESF1 nucleolar pre-rRNA processing protein)
- EXOSC5 (exosome component 5)
- EXOSC1 (exosome component 1)
- HNRNPL (heterogeneous nuclear ribonucleoprotein L)
- ACIN1 (apoptotic chromatin condensation inducer 1)
- TRIP12 (thyroid hormone receptor interactor 12)
- DDX55 (DEAD-box helicase 55)
- NUP88 (nucleoporin 88)
- HNRNPR (heterogeneous nuclear ribonucleoprotein R)
- RBM22 (RNA binding motif protein 22)
- EXOSC9 (exosome component 9)
- RBM4 (RNA binding motif protein 4)
- RRP9 (ribosomal RNA processing 9, U3 small nucleolar RNA binding protein)
- DIDO1 (death inducer-obliterator 1)
- UTP18 (UTP18 small subunit processome component)
- PDCD11 (programmed cell death 11)
- RAE1 (ribonucleic acid export 1)
- PRPF38A (pre-mRNA processing factor 38A)
- NUP43 (nucleoporin 43)
- ELAVL1 (ELAV like RNA binding protein 1)

Lower abundance (98):
SLAIN2, ASPM, DYNLL2, IER3IP1, CCDC88A, MTERF4, DNAJC3, HOMER3, GAK, RNF20, SNX22, BRD7, ALDH16A1, COG5, PUS7, NHSL3, MYL6, SNX4, PRIM1, PCF11, RAD50, RPL22, SLC12A4, VARS1, TBL1XR1,
CEP44, TOMM70, YEATS2, EPB41, PAM, ANK3, IFT74, NDUFAF5, SART3, KIAA2013, EFCAB5, IFT122, ASPSCR1, SND1, KTI12, KLC2, CD9, ABHD16A, CHMP4B, SLC25A11, TBC1D5, MYH9, ZBTB42, GPR82, VPS52,
WWP2, ARSA, EIF2B1, PSMC1, SMS, IQGAP1, CLDN12, ARHGAP1, CNOT2, RNY3P9, ANKZF1, ITPA, RABEP1, CAMKK2, SFXN2, S100A11, NUF2, MYO6, A2M, DOHH, NBN, TTYH3, SEC24C, MAP2K7, HSP90AB3P,
AGL, CCDC6, STK24, NR2C2, MLXIPL, UHRF2, NUMB, LOC101928236, DBNL, TUBGCP2, DEPDC1B, FARS2, TRIM24, COPS3, SNX8, ELF1, CHMP3, UBE2D3, NLGN1, ACBD3, SERF2, C11orf58, CFTR
